HRCT1 (Homo sapiens): relations recorded in curated interaction databases

HRCT1 interacts with SLC22A2 (BioGRID) [PMID 31318583].